Organism: Caenorhabditis elegans
Source: Alliance of Genome Resources curated wild-type expression

Genes expressed here (3):
- hlh-2 (Helix-loop-helix protein hlh-2): (Nematoda Life Stage, immunohistochemistry) PMID:9187144
- egl-18 (Putative transcription factor egl-18): (Nematoda Life Stage, in situ reporter) PMID:11532911
- elt-6 (Transcription factor elt-6): (Nematoda Life Stage, in situ reporter) PMID:11532911

Structure: ABarpppaa
embryonic cell
Identifier: WBbt:0006041
Parent terms: is a embryonic cell
